# regulation of skeletal muscle cell proliferation

Organism: Danio rerio
Source: Gene Ontology annotations
Aspect: biological process
Evidence codes: IEA electronic annotation; IGI genetic interaction; IMP mutant phenotype

Any process that modulates the frequency, rate or extent of skeletal muscle cell proliferation.

Genes annotated directly (3):
- six1b (SIX homeobox 1b): acts upstream of or within, IGI with six1a, ZFIN:ZDB-MRPHLNO-081211-1, ZFIN:ZDB-MRPHLNO-130710-1 PMID:23444384; IMP PMID:23444384 | involved in, IEA
- six1a (SIX homeobox 1a): acts upstream of or within, IGI with six1b, ZFIN:ZDB-MRPHLNO-081211-1, ZFIN:ZDB-MRPHLNO-130710-1 PMID:23444384; IMP PMID:23444384 | involved in, IEA
- six9 (SIX homeobox 9): involved in, IEA

Further genes annotated to more specific terms (1):
pparda

Identifier: GO:0014857
Parent terms: is a regulation of cell population proliferation
Regulates: regulates skeletal muscle cell proliferation
Child terms with annotated genes: regulation of skeletal muscle satellite cell proliferation (1)
